microRNA set: TMEM38B
Species: Homo sapiens
Database: miEAA, miRTarBase mature

microRNAs (2):
hsa-miR-7-5p, hsa-miR-98-5p
